Organism: Danio rerio
Source: Gene Ontology annotations
Aspect: molecular function
Evidence codes: IBA biological aspect of ancestor

Genes annotated directly (2):
- slc25a22b (solute carrier family 25 member 22b): enables, IBA
- slc25a22a (solute carrier family 25 member 22a): enables, IBA

GO term: L-aspartate transmembrane transporter activity
Enables the transfer of L-aspartate from one side of a membrane to the other. L-aspartate is the anion derived from aspartic acid.
Identifier: GO:0015183
Parent terms: is a acidic amino acid transmembrane transporter activity; is a L-amino acid transmembrane transporter activity; is a C4-dicarboxylate transmembrane transporter activity
